Organism: Mus musculus (genes given as human orthologs)
Source: Harmonizome dataset ChEA Transcription Factor Binding Site Profiles
Set type: transcription factor binding site profile
Association: gene-transcription factor binding site profile associations from low-throughput or high-throughput transcription factor functional studies
Measurement: association by data aggregation

Genes (428):
UOX, NR0B2, ACO2, SERPINA3, SRSF2, GCAT, APOA2, STAT3, PLK3, PROC, DHRS7, DEDD, GPT2, CD1D, TTR, NUDT7, ABCG5, MARVELD1, PTPA, DSC2, ABCB11, CES3, TEC, HJV, PTBP1,
LRP1, RABGGTB, SERPINA6, ARHGEF12, SH3BP5, IRF2BP2, SDSL, CRAT, EFNA1, EEF2, CRP, NSMF, PLRG1, NGEF, GNGT1, ACTB, FAH, FKBP4, ECI2, ACOT2, HAGH, PI4K2A, POLRMT, PLSCR2, PDHA1,
PLA2G6, CYP2R1, GNMT, TAT, RCHY1, SLC25A15, MIA2, AK3, CITED2, NR1I3, PRKAA2, ARHGAP12, CISH, ATF6, COBL, THAP1, NEK8, COXFA4, OSBPL1A, NUDT12, AS3MT, INSIG2, ZHX3, MAT1A, SLC39A8,
PDE4C, PRDX6, DNASE2B, GJB1, MTHFD1, ASS1, BNIP1, MYBBP1A, GOT2, PROS1, POLR1D, IKBKG, NDUFS1, LIMS2, ABCD2, EIF4EBP3, MME, PICALM, SERPIND1, TMEM14C, SAA2, ATP5MG, PEMT, SERPINC1, FGL1,
HAL, PIM3, CYP26A1, GDF15, ASGR1, SDC4, NFIL3, PIM1, PPARA, SLC12A4, HNF1A, NT5E, NRIP1, RWDD3, TREH, GPLD1, INMT, CPT1A, G6PC1, HSD17B8, APOF, SH2D4A, LIPC, SLC35D1, TYMP,
ACOX2, AFP, H4C14, CENPA, ACOX1, ADH1A, AKR1A1, HGD, SERF2, GNPNAT1, ID3, CHD1L, MYD88, RNMT, RNF5, CHD3, MOCS1, CLIP1, ADAMTS6, TM7SF2, PAH, SLC16A6, SLC22A4, PSMB10, PANK1,
IL17RA, GCLM, SIRT3, PELO, CA12, LECT2, KIFC1, FADS2, SEPHS2, VPREB3, C1QTNF6, DUSP12, ICAM4, GPX7, GATA6, PDK4, SERPINA1, GPR37L1, ACSL5, MLF2, POLR1F, BPHL, NFE2L1, PTGDS, STAT2,
STUB1, PCMT1, SEC14L2, DFFA, CD81, SEC14L4, COQ8A, FGG, ACLY, NQO2, RAB9A, GALM, SIGMAR1, SOD1, TWNK, PCK1, NFIC, SLC17A1, SULT1A1, ECHDC3, CYP21A2, EEF1B2, GC, FBXO31, VWA2,
RCAN2, COX7A2L, KIFC3, NAT2, ACOT12, PTDSS2, TFF3, TM4SF4, CDC42EP1, DUSP16, LSM10, RRBP1, CAPN8, SH3PXD2A, ABCG8, AKAP1, ADGRA3, SLC29A1, CERK, ASPA, ARHGEF19, WEE1, PCSK4, MTUS1, LGI4,
SAA4, CYP27A1, GSTA1, CRADD, HSD17B11, NR1H4, RPL3, ST6GALNAC6, TTPA, CXCL1, SPRY4, RDH5, FABP9, EXT1, CYP17A1, DPP4, S1PR5, ETFA, BMP2K, ABCB6, EDEM1, FRAT1, HYAL3, CRLF3, HEY2,
PCTP, LITAF, RORC, NAGS, CTSB, RNPEP, BCL6, ABHD2, IGFBP1, P2RY2, CPB2, NKIRAS1, XBP1, B2M, SLC22A6, SLC40A1, KYNU, AHCY, GNS, LBP, CXCL9, FBF1, OPTN, CYP4F8, SAA3P,
PROZ, HABP2, MPZL2, CYP3A5, DDC, SLC39A7, PPP1R3B, KCTD15, ETNK2, MRPL43, SEMA4A, FXYD7, SLC35A5, ETFB, SH3GLB1, SORBS3, AGPAT1, DPAGT1, FGB, GOT1, ID2, ABHD11, FNDC4, CA3, ACAA2,
SLC38A3, ITIH2, MAN1A1, EI24, SOX7, SNAI3, SLC20A2, CYP4A11, PCCA, TM6SF2, PIK3AP1, ECHS1, ATG3, CPEB4, KNG1, CRY1, RAP1A, LRG1, PER1, ADRA1B, KIF1B, FMO2, QPRT, E2F3, MGST1,
TARS1, SLC25A19, ETNPPL, OXA1L, SDS, LYN, NDRG2, PSEN2, KHK, ACOT4, NUP58, GRHPR, ABHD14A, AHCYL1, NNMT, EIF3D, GPRC5C, HSD17B2, KMO, LZTS2, CRYBB3, RAD51D, C9, RPL15, AKT2,
ITIH1, MAB21L2, UMPS, BSG, MOCS2, ERN1, SLC26A8, MAP4K4, C3, PHF5A, MKLN1, LEAP2, SLC19A2, PPARGC1A, DHCR24, MLXIPL, EMILIN1, SEMA4G, PPIA, LGALS9, MAP2K7, MAPK14, SLPI, BIK, LNX2,
SLC16A10, FAAH, EPAS1, SMOC1, MOB3B, LCAT, UBB, UBE2R2, SPP2, MKNK2, PEX14, SAA1, PLG, IFRD2, PSMC4, GMFB, CRIP2, RXRB, TRIM11, GDE1, SIRT7, RB1CC1, CPN1, DAP, ALDH2,
CXCL12, BIRC5, RABEP1, DDIT3, CHUK, SAR1B, IDH1, CS, XDH, ADAM24P, PDCL3, ARRDC4, PSMD13, ABCA8, CBS, GPT, NAA80, SPO11, RFC1, GPAM, HYAL1, C2CD2L, SERPINA11, ICAM5, RUNDC3A,
ASGR2, TNFAIP2, PAWR

Gene set: ESR1-17901129-mouse liver-mouse
Study: PMID:17901129
